Set: Anterior myocardial infarction
Species: Homo sapiens
Database: Enrichr library DisGeNET
Set type: genes associated with a disease
Resource: https://www.disgenet.org

Genes (9):
- ACE (angiotensin I converting enzyme)
- ADAM17 (ADAM metallopeptidase domain 17)
- FGB (fibrinogen beta chain)
- HSPA4 (heat shock protein family A (Hsp70) member 4)
- IL17A (interleukin 17A)
- NOS3 (nitric oxide synthase 3)
- SERPINA5 (serpin family A member 5)
- SERPINE1 (serpin family E member 1)
- TNF (tumor necrosis factor)
